Set: HOXA6 human tf ARCHS4 coexpression
Species: Homo sapiens
Database: Enrichr library ARCHS4 TFs Coexp
Set type: genes whose expression correlates most with the named gene across public RNA-seq samples
Resource: http://amp.pharm.mssm.edu/archs4

Genes (299):
ABCD4, ABHD17AP6, AC004381.8, AC007899.3, AC008592.3, AC009120.3, AC009336.19, AC010970.2, AC017035.2, AC018804.6, AC018892.9, AC091493.1, AC103563.4, AC108938.5, AC138517.6, ACSS1, ADAT3, AF011889.5, AGGF1P1, AGGF1P2, AK2, ALKBH6, AMH, AMIGO3, ANKAR,
AOX3P, ARF5, ARHGDIB, ARL6IP4, ARMC5, ARMH1, ASB13, ATF7IP2, ATP5MKP1, ATP5PBP1, ATP8B4, AVP, BAHCC1, BCOR, BNIP3P37, BRD2, BRD7P1, BST2, C21orf58, C3orf80, CAPN7, CAT, CD34, CDIP1, CENPC,
CHRM3, CHTF18, CHTOP, CICP27, CIMAP1A, CLSTN2, CMTM7, CNNM4, CNPY3, COL19A1, COMMD7, CRKL, CSPG4P10, CTD-2313D3.1, CTD-2643K12.1, CUEDC2, CYB561D2, CYTL1, DDX56, DEFB109A, DELE1, DHRS4L1, DIPK1B, DNAJC30, DNASE2,
DUS3L, DUTP2, E4F1, EGFL7, EMC4, EME2, EMID1, ENPP7P11, ETS2, EWSR1, FAHD2CP, FAM238A, FAM30B, FAM30C, FAM43B, FES, FLT3, FOSB, FOXC1, FPGS, FRG1, GEMIN4, GEMIN7, GLUD1P3, GNA15,
GOLGA8M, GOLGA8N, GPR146, GTF3A, H2AC19, HAUS5, HHEX, HIPK4, HNRNPA3P14, HNRNPA3P15, HOXA10, HOXA11, HOXA13, HOXA3, HOXA4, HOXA5, HOXA7, HOXA9, HOXB2, HOXB3, HOXB6, HOXB9, HOXC4, HOXD10, HOXD11,
HOXD13, HSH2D, IFRD2, IGHJ1, IGHJ2P, IGHJ3, IGHV1-24, IRS4, ITGA4, KCNK17, KIZ, KLF3, KLF6, KLHL15, KMT2B, KRT8P26, LAIR1, LAT2, LMO2, LSM4, LSMEM1, LUC7L3, MACROH2A1, MAPK12, MAZ,
MBOAT7, MED30, MRPS21P3, MTA1, MTR, MYADM, MYH4, MZB1, MZF1, NAPRT, NEU4, NFE2, NHLRC1, NKAIN2, NKX2-3, NKX2-4, NME4, NMRAL1, NPR3, NRADDP, OR4N2, OR52N2, OR7E162P, P2RX1, P2RY8,
PARVG, PCBP2, PDLIM2, PFN1P3, PGBD4P1, PLD6, PLEKHG4, POLM, PRAC2, PRAM1, PRKY, PRR5, PRSS57, PSMB10, PTPRCAP, PVRIG2P, PYCARD, RARRES2P1, RBM42, RCSD1, RELL1, RGL4, RNF125, RNF220, RNF40,
RNPS1, RP1-146I3.1, RP11-10L12.1, RP11-1223D19.1, RP11-124D2.7, RP11-173G21.1, RP11-248C1.3, RP11-250H24.2, RP11-252P18.1, RP11-382B18.5, RP11-383F6.1, RP11-403I13.4, RP11-404K5.1, RP11-412B14.2, RP11-452G18.1, RP11-454L9.2, RP11-468E2.4, RP11-47G11.2, RP11-574M7.2, RP11-613E4.5, RP11-705C15.2, RP11-885B4.2, RP11-927P21.7, RP11-92C4.4, RP11-949J7.8,
RP5-836E8.1, RP6-24A23.6, RPL18AP3, RPL21P44, RPL23AP44, RPL23AP51, RPL7P21, RPS15, RRP7BP, SANBR, SASH3, SCAND1, SCARF1, SCRN2, SDSL, SEPHS2, SF3A2, SLA2, SLC25A11, SLC2A5, SLC38A10, SLC7A5P2, SMPD2, SNRPB, SNRPD2P1,
SPDYE2, SPDYE3, SPEN, SPINK2, SPNS3, SPSB3, SRCAP, SRSF5, STAG3L3, STING1, STRIP1, TEC, TEN1, TLCD2, TLX1, TMEM156, TNRC18P2, TONSL, TPP2, TRABD, TRAF2, TRBV12-3, TRBVB, TRIM34, TSC22D3,
TSNARE1, TSPAN32, TTC24, UBA7, UBB, URB2, VAC14, VAV3, VPREB1, VPS37B, WDR46, WNT10B, ZBED1, ZBTB21, ZFP36L2, ZNF32, ZNF503, ZNF551, ZNF628, ZNF703, ZNF736P9Y, ZNF764, ZNF768, ZNRF2P2
